# spine apparatus membrane

Organism: Mus musculus
Source: Gene Ontology annotations
Aspect: cellular component
Evidence codes: ISO sequence orthology

The lipid bilayer surrounding the spine apparatus.

Genes annotated directly (2):
- Chrna7 (cholinergic receptor, nicotinic, alpha polypeptide 7): is active in, ISO
- Clstn1 (calsyntenin 1): is active in, ISO

Identifier: GO:0098897
Parent terms: is a bounding membrane of organelle; part of spine apparatus
